Relations of Homo sapiens CNOT2 in MSigDB transcription factor motif sets, through Pathway Commons

CNOT2 has its expression controlled by FOXO4; HOXA9; MEIS1; MYB; NKX2-1; NR3C1; PAX4; POU2F1; STAT5A; STAT6; ZHX2.